adult doublesex pC2l (male) neuron
Drosophila melanogaster, Alliance of Genome Resources curated wild-type expression

Doublesex-expressing pC2 neuron of the male that is located in a more lateral group within the pC2 cluster (Robinett et al., 2010). There are approximately 36 of these cells per hemisphere (Kimura et al., 2015). A subset of these are activated by male pulse song (Deutsch et al., 2019).

Identifier: FBbt:00047360
Synonyms: doublesex-expressing lateral pC2 (male); doublesex-expressing lateral posterior Cell-2 (male); dsx-expressing lateral posterior Cell-2 (male); dsx-pC2l (male)
Parent terms: is a adult doublesex pC2 (male) neuron; is a adult doublesex pC2l neuron

Genes expressed here (1):
- dsx (doublesex): (adult stage, in situ reporter) PMID:20454565
